phosphoglucomutase activity
Sus scrofa, Gene Ontology annotations

Catalysis of the reaction: alpha-D-glucose 1-phosphate = alpha-D-glucose 6-phosphate.

Identifier: GO:0004614
Parent terms: is a intramolecular phosphotransferase activity
Aspect: molecular function
Evidence codes: IBA biological aspect of ancestor; IEA electronic annotation

Genes annotated directly (2):
- PGM2 (phosphoglucomutase 2): enables, IEA
- PGM2L1 (phosphoglucomutase 2 like 1): enables, IEA

Shown not to apply (1):
- PGM5 (phosphoglucomutase 5): enables, IBA
